microRNA set: Nol10
Species: Mus musculus
Database: miEAA, NPInter mature

microRNAs (7):
- mmu-miR-1197-3p
- mmu-miR-124-3p
- mmu-miR-295-3p
- mmu-miR-425-3p
- mmu-miR-489-3p
- mmu-miR-710
- mmu-miR-7a-1-3p
